Set: GOBP_POSITIVE_REGULATION_OF_ALCOHOL_BIOSYNTHETIC_PROCESS
Species: Mus musculus
Database: MSigDB 2026.2.Mm, GO biological process
Description: positive regulation of alcohol biosynthetic process
Exact source: GO:1902932

Members (44):
Pck1 P2ry6 Paqr3 Mbtps1 Gpr146 Abcg4 Dab2 Snca Gper1 Cyp7a1 Lhcgr Chlsn Ptafr Pth1r Ntsr1 Kpnb1 Mapk1 Scp2 Srebf1 Scap Insig1 Insig2 Sec14l2 Pou1f1 Fdps
Pth Gnai1 Srebf2 Abcg1 Adcyap1r1 Plcd1 Bmp6 P2ry1 Mbtps2 Akt1 Mas1 Npy1r Qki Prkaca Wnt4 Myh9 Avpr1b Cd244a Fgf1
